Gene set: predominance
Species: Homo sapiens
Database: Harmonizome dataset GeneRIF Biological Term Annotations
Set type: biological term
Association: gene-biological term associations from literature-supported statements describing functions of genes
Measurement: association by literature curation

Genes (63):
NOS3 IRS2 NMNAT1 BRCA2 HMBS NUMB GATA3 CD14 INS ANXA10 DRD2 EGFR CD5 ETV6 ABCG2 ESR1 SEPTIN8 PRSS1 PPARGC1A NAT2 HRAS HSD17B2 IGF1R BEX1 CARD11
ACE PDS5B HLA-B ANGPT2 LDOC1 ATM MTM1 PTPRN CCND1 HFE GFAP BRCA1 NES ESR2 MUM1 BCL6 SCN5A OTOF TBX21 TPP1 MYO18A INSR PLCB1 RUNX2 KLF7
DAGLA CXCL8 RUNX1 NEWENTRY NMNAT3 NCAM1 BCL2 IDH1 HIF1A TPMT CD40 MDM2 CD1D
